# Human Inh L5-6 PVALB ZFPM2-AS1

Organism: Homo sapiens
Source: Enrichr library Allen Brain Atlas 10x scRNA 2021
Set type: marker genes of a cell type
Resource: https://portal.brain-map.org/

Up-regulated or higher (120):
CYTH1, ACADSB, CCND2-AS1, LGR4, MRPS6, MIPEP, LDAH, KLHL20, ZNF718, CHKB-DT, RASSF4, CAAP1, LIN52, LOC100505797, HSPA9, INPP5B, COX10, LOC105369168, ZNF83, EML2, AK3, FGF9, GSR, SRGAP2-AS1, NCOA3,
ADCYAP1R1, NNT-AS1, LIAS, CCDC146, ARG2, ARX, TBC1D30, ZC3H6, PRPSAP1, LGMN, TSPAN9, MIGA2, PCNT, LOC100129620, MTMR6, TSEN2, LOC105369166, THOC1, MKNK1, PRCP, MTMR4, GGA2, RDX, NUP93, MSRB3,
CACNA2D2, ATP5MG, MRRF, ITGA9-AS1, DNMBP, LOC105375492, TANGO6, LYPLA1, ZC3H8, RAB8B, ZNF862, ACO1, GFM1, UQCRB, DECR1, LOC101928174, PRDX2, RAD52, ZC3H12C, GUSBP11, PLCH2, FBLN7, TIAL1, ZBTB1, MRPS9,
GREB1, LOC105374418, RAB24, SLC7A8, PYGO1, MYO19, KCNAB3, IMMT, LOC101927359, ATPAF1, GPR75-ASB3, CYB5R4, MRPS22, HOOK2, PPARG, HSPD1, NFYC, MAP1A, GPBP1L1, ZNF641, SCP2, TFB1M, IMMP1L, MAP7D1, LOC101929767,
TAPT1-AS1, PRIMPOL, MTOR, ZFPM2-AS1, LOC105369167, METAP2, SCGB2B2, GSAP, B3GALNT2, STEAP2-AS1, SRGAP2C, STS, LOC105371144, KSR1, MYRFL, EMC2, CMTM6, AGBL1, PMS2P5, CNTNAP3P2

Down-regulated or lower (18):
KCNB2 COBL ANKRD30BL SLC8A1 BASP1 CHRM3 TMEFF2 GABRA2 PARD3 ANK3 NCAM2 SLC24A3 DIAPH2 RANBP17 HDAC9 FSTL5 SORCS3 SH3GL3
